urate oxidase activity
Aspergillus nidulans FGSC A4, Gene Ontology annotations

Catalysis of the reaction: urate + O2 + H2O = 5-hydroxyisourate + H2O2.

Identifier: GO:0004846
Parent terms: is a oxidoreductase activity, acting on other nitrogenous compounds as donors, oxygen as acceptor
Aspect: molecular function
Evidence codes: IBA biological aspect of ancestor; IEA electronic annotation; IMP mutant phenotype

Genes annotated directly (1):
- uaZ: enables, IMP PMID:5583651; IMP PMID:5680611; IMP PMID:5832832; IMP PMID:8226863; 2 more
